transposable element silencing
Arabidopsis thaliana, Gene Ontology annotations

Any process that decreases the frequency, rate or extent of transposable element expression. Includes both DNA transposons and retrotransposons.

Identifier: GO:0010526
Synonyms: negative regulation of transposition, RNA-mediated
Parent terms: is a negative regulation of gene expression
Regulates: negatively regulates retrotransposition
Child terms with annotated genes: transposable element silencing by heterochromatin formation (6)
Aspect: biological process
Evidence codes: IDA direct assay; IMP mutant phenotype

Genes annotated directly (2):
- AGO9 (Argonaute family protein): acts upstream of or within, IMP PMID:20208518
- AT4G37110 (Zinc-finger domain of monoamine-oxidase A repressor R1): involved in, IDA PMID:41203935

Further genes annotated to more specific terms (6):
AT2G42940, AT5G11470, EDM2, HDA6, MET1, NRPD2A
